microRNA set: mast cell secretory granule organization (GO:0033364)
Species: Mus musculus
Database: miEAA, GO Annotations indirect mature

microRNAs (2):
mmu-miR-3074-2-3p, mmu-miR-3470a
